# LIX1-AS1

Organism: Homo sapiens
Source: Enrichr library lncHUB lncRNA Co-Expression
Set type: genes whose expression correlates most with the named gene across public RNA-seq samples
Resource: https://amp.pharm.mssm.edu/lnchub/

Genes (100):
TSGA13, IPO7, FBXO38, ERCC8, HARBI1, MBLAC2, G3BP1, ALG11, ZNF143, B3GALT9, TSNAX-DISC1, IARS1, SLC30A5, RNF111, ZFP91-CNTF, ZXDA, ZNF699, LARP1, KIF2A, RELL1, URB2, GFM2, DHX29, IPO11, MSH3,
RAB3GAP2, CSNK1G3, RPEL1, ABCB7, HSPA4, GMCL2, LARS1, MROH8, TMED7-TICAM2, MRPS27, GSTCD, RBM27, TAF1A, PDE12, HTD2, EIF3A, DNAJC24, ETF1, LYSMD3, EIF2S3B, DTWD2, DDX46, SEC24B, CSNK2A3, SRFBP1,
RARS1, MARS2, WDR36, RAPGEF6, CHAMP1, PRRC1, MFAP3, SLC25A52, HSPA8, SLC25A46, YIPF5, PTCD2, FAM120A2P, GNL3L, TAF1L, GNAT2, ZSCAN20, ZFP91, RAD50, SEC24A, EEF1E1-BLOC1S5, AGGF1, MISFA, GEMIN5, CHM,
TNPO1, HSPA9, SKIC3, GART, SLC9B1, FNIP1, KIAA0586, DHX9, ZNF805, RAD17, RIOK2, FAM114A2, ZNF619, CDC23, PGAM4, UBQLN1, NOC3L, TBC1D31, UTP15, SPTLC1, AP3B1, TYW1, TMEM161B, NCBP1, FOXO3B
